Organism: Mus musculus
Source: miEAA, GO Annotations indirect mature

microRNAs (68):
mmu-miR-30e-5p, mmu-miR-26a-5p, mmu-miR-3098-3p, mmu-miR-425-5p, mmu-miR-3474, mmu-miR-7b-5p, mmu-miR-1895, mmu-miR-363-3p, mmu-miR-9-5p, mmu-miR-497a-5p, mmu-miR-466p-5p, mmu-miR-292a-5p, mmu-miR-509-5p, mmu-miR-375-3p, mmu-miR-466i-5p, mmu-miR-758-3p, mmu-miR-5135, mmu-miR-5125, mmu-miR-674-5p, mmu-miR-129-5p, mmu-miR-221-3p, mmu-miR-466e-5p, mmu-miR-204-5p, mmu-miR-126a-5p, mmu-miR-466l-5p,
mmu-miR-466k, mmu-miR-16-5p, mmu-miR-3110-5p, mmu-miR-340-5p, mmu-miR-1187, mmu-miR-3105-3p, mmu-miR-143-5p, mmu-miR-339-5p, mmu-miR-466d-5p, mmu-miR-1904, mmu-miR-34a-5p, mmu-miR-466a-5p, mmu-miR-429-3p, mmu-miR-124-3p, mmu-miR-1192, mmu-miR-362-5p, mmu-miR-10b-5p, mmu-miR-181a-5p, mmu-miR-539-5p, mmu-miR-210-3p, mmu-miR-490-5p, mmu-miR-495-3p, mmu-miR-717, mmu-miR-3082-5p, mmu-miR-544-5p,
mmu-miR-1a-3p, mmu-miR-290a-5p, mmu-miR-222-3p, mmu-miR-136-5p, mmu-miR-449a-5p, mmu-miR-3087-3p, mmu-miR-195a-5p, mmu-miR-10a-5p, mmu-miR-3097-3p, mmu-miR-3473d, mmu-miR-150-5p, mmu-miR-503-5p, mmu-miR-706, mmu-miR-5127, mmu-miR-223-3p, mmu-miR-125b-1-3p, mmu-miR-15a-5p, mmu-miR-24-3p

microRNA set: negative regulation of epithelial cell apoptotic process (GO:1904036)
